Organism: Homo sapiens
Source: Enrichr library DisGeNET
Set type: genes associated with a disease
Resource: https://www.disgenet.org

Genes (606):
SEPTIN2, ABCB1, ABCB5, ABCC1, ABCC3, ACADL, ACE, ACHE, ACKR3, ACSL4, ADAMTS13, AFP, AGT, AGTR1, AHR, AIMP2, AKR1B1, AKR1B10, AKR1C2, AKR7A2, AKT1, AKT3, ALCAM, ALDH2, ALG1L1P,
ALPI, ANAPC11, ANPEP, ANXA3, ANXA6, ANXA7, APEX1, API5, APOBEC3A, APOBEC3A_B, APOBEC3B, APOBEC3G, AQP5, AREG, ARF6, ARHGAP1, ARID1A, ARID2, ARNT, ARRB1, ARRB2, ASL, ASPH, ATAD2, ATF4,
ATN1, ATP7B, AURKA, AZGP1, BAX, BCL2, BCL2L1, BECN1, BGLAP, BIRC5, BMI1, BMP2, BMP4, BRI3BP, BSG, BTF3P11, CA3, CADM1, CALD1, CALM1, CALM2, CALM3, CAMK4, CAMKK2, CASP3,
CAV1, CBLL2, CBX5, CCNA2, CCNB1, CCND1, CCR5, CD24, CD34, CD44, CD47, CD82, CDC25C, CDH1, CDH17, CDK2, CDKN2A, CDKN3, CEBPA, CEBPB, CEBPD, CELF1, CFH, CHD4, CHKA,
CHPT1, CIRBP, CKS1B, CKS1BP7, CLDN3, CLEC7A, CLIP1, CLIP2, COL18A1, COMMD3-BMI1, COMT, CPEB4, CPS1, CREB1, CRH, CSE1L, CSMD1, CTAG2, CTCF, CTCFL, CTDSP1, CTNNB1, CTTN, CXCL11, CXCL8,
CXCR4, CYP17A1, CYP2D6, DCN, DDX3X, DECR1, DHDDS, DIO3, DIRAS3, DLC1, DLEC1, DLK1, DNAJB1, DNLZ, DNMT1, DRAM1, DYNLL1, E2F1, EGF, EGFR, EGR1, EIF2S1, EIF2S2, EIF2S3, EIF4E,
ENG, EPAS1, EPCAM, EPHB2, ERBB2, ESR1, ESRRA, ETNPPL, EXO1, EZH2, FAH, FAS, FASN, FBP1, FBRS, FBXO8, FER, FGF19, FGR, FHIT, FHL2, FHL3, FLT4, FN1, FOXA1,
FOXC1, FOXM1, FOXO3, FRK, FSD1, FSD1L, FUBP1, FXYD5, G6PD, GABPA, GADD45B, GALNT14, GAPDH, GATA4, GDF15, GEMIN4, GGPS1, GJA8, GLI1, GNL3, GNMT, GOLM1, GPC3, GPT, GRK2,
GRN, GSC, GSTK1, GTF2I, H19, HAGLR, HCFC1, HDAC1, HDAC2, HDAC3, HDAC6, HDAC8, HFE, HGF, HIF1A, HK2, HLA-A, HLA-DRB1, HLA-DRB4, HMBS, HMGA2, HNF1A, HNF4A, HNRNPA1, HNRNPA1P10,
HNRNPA2B1, HNRNPC, HNRNPDL, HOTAIR, HPD, HPGDS, HPSE, HRAS, HSD17B4, HSP90B1, HSPA5, HSPA9, HSPB1, HSPB2, HSPB3, HTC2, HYCC1, IAPP, ICAM1, ID1, IDH1, IDH2, IER3, IER5, IFI27,
IFNA1, IFNA13, IFNG, IFT88, IGF1, IGF1R, IGF2, IGF2BP1, IGF2R, IGFBP3, IGHVIV-44-1, IL2, IL24, IL6, ING3, IRF1, ISCU, ITPR1, JCAD, KDM4A, KIF18A, KITLG, KLF6, KMT2A, KPNA2,
LCN2, LDLRAD4, LEP, LETMD1, LGALS1, LGALS3BP, LGR5, LMNB1, LOX, LYVE1, MAD1L1, MAGT1, MAK16, MALAT1, MAML1, MAN2A1, MAP1S, MAP2K1, MAP2K7, MAPK1, MAPK3, MAPK8, MAPKAPK2, MARCKS, MARCKSL1,
MAT1A, MAT2A, MAVS, MBD2, MCL1, MDM2, MEF2D, MEN1, MET, METTL13, MGMT, MICA, MIR107, MIR122, MIR1246, MIR1247, MIR1301, MIR142, MIR145, MIR146A, MIR148A, MIR150, MIR152, MIR155, MIR15A,
MIR181A1, MIR183, MIR196A1, MIR200A, MIR208A, MIR21, MIR210, MIR214, MIR216B, MIR22, MIR222, MIR224, MIR23A, MIR29A, MIR29C, MIR30A, MIR31, MIR32, MIR338, MIR34A, MIR372, MIR375, MIR378A, MIR424, MIR433,
MIR449A, MIR525, MIR608, MIR675, MIR7-3HG, MIR935, MIRLET7B, MLH1, MMP2, MMP9, MOB2, MPO, MRGPRF, MSI1, MSLN, MT-CO2, MT1DP, MT1H, MTDH, MTG1, MTHFR, MTOR, MTR, MTRR, MUC1,
MUL1, MXD1, MYC, NANOG, NBN, NCOA2, NDRG2, NF2, NFE2L2, NFKB1, NFKBIA, NHERF1, NKD1, NLK, NLRP2, NLRP3, NME1, NNMT, NOTCH1, NOX4, NPC2, NPM1, NQO2, NR0B2, NR1H4,
NR4A1, NRAS, NSD1, NUMB, NUPR1, ODC1, OGT, OSGIN1, PAEP, PARG, PCLAF, PDCD4, PDGFRA, PDGFRB, PEMT, PGAM1, PHB1, PIK3CA, PIK3CB, PIK3CD, PIK3CG, PIM1, PINX1, PIWIL1, PKM,
PLA2G6, PLAAT4, PLAU, PLK1, PLK2, PML, PNO1, PNPLA3, POLE, POMC, POU5F1, PPARA, PPARG, PPID, PPIF, PPIG, PPIL3, PPOX, PRDM2, PRDX1, PRDX2, PRICKLE1, PRKAA1, PRKAA2, PRKAB1,
PRKN, PROM1, PSMD10, PSMD14, PTBP1, PTEN, PTGER3, PTGS2, PTK2, PTPA, PTPN11, PTPRO, PTTG1, PTTG2, RAB5A, RAC1, RAE1, RAF1, RARA, RASSF1, RBFOX2, RBMS3, RBX1, REG3A, RELA,
RGN, RGS5, RHO, RIN2, RIOX2, RIT1, RNASE3, RNASE7, RNGTT, ROBO1, ROS1, RPIA, RPS6, RUNX2, S100A6, SATB1, SCPEP1, SCT, SCTR, SERPINA1, SERPINA11, SERPINB3, SERPINC1, SETD2, SH3BP4,
SIRT1, SIRT6, SIRT7, SLC25A21, SLC39A6, SLC3A2, SLC5A5, SLC7A5, SLCO1B1, SLCO2B1, SLCO5A1, SLCO6A1, SMPD1, SMURF1, SNCG, SOCS6, SOD2, SPHK1, SPOP, SPP1, SPRY2, SPZ1, SRD5A2, SRRM2, SRSF1,
ST20, STARD13, STAT3, STK11, STS, SUZ12, SYCP1, TBC1D9, TBX3, TCF7L2, TCHP, TCIM, TEAD1, TERT, TFPI2, TGFA, TGFB1, THEM4, THY1, TIAM2, TIGAR, TIPE2, TK1, TLR4, TMEM45A,
TMEM82, TNF, TNFRSF10A, TNFRSF11B, TNFRSF12A, TNFSF10, TNS1, TP53, TP53INP1, TPM3, TRIB2, TRIM21, TRIM24, TRIM3, TRIM71, TRIP10, TRO, TSC1, TSG101, TWIST1, TXNDC5, UBA2, UBASH3B, UBTF, UCA1,
UCN, UFC1, UGT1A1, UGT2B7, VASH2, VASN, VCAN, VEGFA, VPS53, VRK1, VRK3, WDR5, WLS, WNT3A, WSPAR, WWP2, XAF1, XPO1, XPO4, XRCC4, XRCC5, YAP1, YOD1, YY1AP1, ZBTB20,
ZEB2, ZFP36, ZHX2, ZMYM2, ZNF395, ZNF689

Gene set: Liver and Intrahepatic Biliary Tract Carcinoma
